# Macrophage, Kidney, Renal cell carcinoma

Organism: Homo sapiens
Source: CellMarker 2.0
Tissue: Kidney
Condition: Renal cell carcinoma

Marker genes (1):
- FOLR2 (folate receptor beta): experiment (PMID 35181780)

Cell Ontology: CL:0000235
Papers: Holistic Characterization of Tumor Monocyte-to-Macrophage Differentiation Integrates Distinct Immune Phenotypes in Kidney Cancer. Cancer immunology research 2022 (PMID 35181780)
